microRNA set: GNPDA2
Species: Homo sapiens
Database: miEAA, NPInter mature

microRNAs (21):
hsa-miR-1224-3p, hsa-miR-126-3p, hsa-miR-129-5p, hsa-miR-132-3p, hsa-miR-154-3p, hsa-miR-183-3p, hsa-miR-212-5p, hsa-miR-3121-3p, hsa-miR-3171, hsa-miR-3184-3p, hsa-miR-329-3p, hsa-miR-33a-3p, hsa-miR-33b-3p, hsa-miR-362-3p, hsa-miR-374a-3p, hsa-miR-377-3p, hsa-miR-423-5p, hsa-miR-4282, hsa-miR-568, hsa-miR-571, hsa-miR-877-3p
